Organism: Homo sapiens
Source: Gene Ontology annotations
Aspect: biological process
Evidence codes: IDA direct assay

Complexes and other annotated entities (2):
- hsa-miR-124-3p: involved in, IDA PMID:29286137; IDA (has input IL11) PMID:29343249
- hsa-miR-23b-3p: involved in, IDA PMID:29901200

GO term: negative regulation of interleukin-11 production
Any process that stops, prevents, or reduces the frequency, rate, or extent of interleukin-11 production.
Identifier: GO:0032694
Synonyms: down regulation of interleukin-11 production; down-regulation of interleukin-11 production; downregulation of interleukin-11 production; negative regulation of IL-11 production
Parent terms: is a negative regulation of cytokine production; is a regulation of interleukin-11 production
Regulates: negatively regulates interleukin-11 production
